# Stomal cells, Placentas

Organism: Mus musculus
Source: singleCellBase
Tissue: Placentas

Markers, PMID 33141023 (1):
- Xist (inactive X specific transcripts)

Subtypes: Maternal decidual stroma
Papers: Single nuclei RNA-seq of Mouse placental labyrinth development
